Phenotype: Optic atrophy
Organism: Homo sapiens
Source: Human Phenotype Ontology gene annotations (part 1 of 3)
Atrophy of the optic nerve. Optic atrophy results from the death of the retinal ganglion cell axons that comprise the optic nerve and manifesting as a pale optic nerve on fundoscopy.
Identifier: HP:0000648
Synonyms: Optic nerve atrophy; Optic-nerve degeneration
Parent terms: is a Abnormal optic disc morphology
Child terms with annotated genes: Optic atrophy from cranial nerve compression (4)

Genes with this phenotype in their diseases (652):
- AAAS: Triple A syndrome (ORPHA:869, occasional); triple-A syndrome (OMIM:231550)
- AARS1: Non-specific early-onset epileptic encephalopathy (ORPHA:442835, very rare)
- ABCA4: Retinitis pigmentosa (ORPHA:791, very frequent)
- ABHD12: PHARC syndrome (OMIM:612674)
- ACADS: Short chain acyl-CoA dehydrogenase deficiency (ORPHA:26792, very rare)
- ACO2: optic atrophy 9 (OMIM:616289, 2/2); infantile cerebellar-retinal degeneration (OMIM:614559, 7/8)
- ACOX1: Peroxisomal acyl-CoA oxidase deficiency (ORPHA:2971, frequent); peroxisomal acyl-CoA oxidase deficiency (OMIM:264470)
- ACTL6B: Non-specific early-onset epileptic encephalopathy (ORPHA:442835, very rare)
- ADA2: deficiency of adenosine deaminase 2 (OMIM:615688, 1/15)
- ADAM22: developmental and epileptic encephalopathy, 61 (OMIM:617933, 1/1)
- ADAR: Familial infantile bilateral striatal necrosis (ORPHA:225154, frequent)
- AFF4: cognitive impairment - coarse facies - heart defects - obesity - pulmonary involvement - short stature - skeletal dysplasia syndrome (OMIM:616368, 1/3)
- AFG3L2: optic atrophy 12 (OMIM:618977, 7/7)
- AGBL5: Retinitis pigmentosa (ORPHA:791, very frequent)
- AGTPBP1: Pontocerebellar hypoplasia type 1 (ORPHA:2254, frequent)
- AGXT: primary hyperoxaluria type 1 (OMIM:259900)
- AHI1: Retinitis pigmentosa (ORPHA:791, very frequent)
- AHR: Retinitis pigmentosa (ORPHA:791, very frequent)
- AIRE: Autoimmune polyendocrinopathy type 1 (ORPHA:3453, occasional)
- AKT3: Hemimegalencephaly (ORPHA:99802, occasional)
- ALG13: developmental and epileptic encephalopathy, 36 (OMIM:300884, 1/1)
- ALG3 (ALG3 alpha-1,3- mannosyltransferase): ALG3-congenital disorder of glycosylation (OMIM:601110, 1/1)
- ALG8: ALG8-CDG (ORPHA:79325, occasional)
- AMPD2: pontocerebellar hypoplasia type 9 (OMIM:615809, 4/8)
- ANKH: craniometaphyseal dysplasia, autosomal dominant (OMIM:123000, 2/3)
- ANTXR1 (ANTXR cell adhesion molecule 1): GAPO syndrome (OMIM:230740, 3/4); GAPO syndrome (ORPHA:2067, occasional)
- AP1S2: syndromic X-linked intellectual disability 5 (OMIM:304340, 1/5)
- AP3B2: Non-specific early-onset epileptic encephalopathy (ORPHA:442835, very rare)
- ARHGEF18: Retinitis pigmentosa (ORPHA:791, very frequent)
- ARL2BP: Retinitis pigmentosa (ORPHA:791, very frequent)
- ARL3: Retinitis pigmentosa (ORPHA:791, very frequent)
- ARL6: Retinitis pigmentosa (ORPHA:791, very frequent)
- ARSA: Metachromatic leukodystrophy, adult form (ORPHA:309271, frequent); Metachromatic leukodystrophy, juvenile form (ORPHA:309263, frequent); metachromatic leukodystrophy, juvenile form (OMIM:250100); 1 more
- ARVCF: 22q11.2 deletion syndrome (ORPHA:567, occasional)
- ARX: corpus callosum agenesis-abnormal genitalia syndrome (OMIM:300004)
- ASPA: Severe Canavan disease (ORPHA:314911, frequent); Canavan disease (OMIM:271900, 4/12)
- ASXL1: Bohring-Opitz syndrome (ORPHA:97297, frequent)
- ATAD3A: Ocular anomalies-axonal neuropathy-developmental delay syndrome (ORPHA:496790, occasional); Harel-Yoon syndrome (OMIM:617183, 3/8)
- ATG7: spinocerebellar ataxia, autosomal recessive 31 (OMIM:619422, 7/11)
- ATIC: AICA-ribosiduria (OMIM:608688, 1/1)
- ATP1A2: Non-specific early-onset epileptic encephalopathy (ORPHA:442835, very rare)
- ATP1A3: Non-specific early-onset epileptic encephalopathy (ORPHA:442835, very rare); cerebellar ataxia-areflexia-pes cavus-optic atrophy-sensorineural hearing loss syndrome (OMIM:601338, 11/11); Cerebellar ataxia-areflexia-pes cavus-optic atrophy-sensorineural hearing loss syndrome (ORPHA:1171, very frequent)
- ATP5F1A: Isolated ATP synthase deficiency (ORPHA:254913, occasional)
- ATP5F1D: Isolated ATP synthase deficiency (ORPHA:254913, occasional)
- ATP5F1E: Isolated ATP synthase deficiency (ORPHA:254913, occasional)
- ATP5MK: Isolated ATP synthase deficiency (ORPHA:254913, occasional)
- ATP5PO: Isolated ATP synthase deficiency (ORPHA:254913, occasional)
- ATP6V1A: Non-specific early-onset epileptic encephalopathy (ORPHA:442835, very rare); developmental and epileptic encephalopathy 93 (OMIM:618012, 1/4)
- ATP6V1B2: DOORS syndrome (ORPHA:79500, occasional)
- ATPAF2: Isolated ATP synthase deficiency (ORPHA:254913, occasional)
- ATRX: X-linked alpha-thalassemia-intellectual disability syndrome (ORPHA:847, occasional); intellectual disability-hypotonic facies syndrome, X-linked, 1 (OMIM:309580)
- ATXN1 (ataxin 1): Spinocerebellar ataxia type 1 (ORPHA:98755, occasional); spinocerebellar ataxia type 1 (OMIM:164400)
- ATXN7 (ataxin 7): spinocerebellar ataxia 7 (OMIM:164500, 1/2)
- AUH: 3-methylglutaconic aciduria type 1 (OMIM:250950, 1/10)
- B3GALNT2: Muscle-eye-brain disease (ORPHA:588, very frequent); Walker-Warburg syndrome (ORPHA:899, very frequent)
- B3GLCT: Peters plus syndrome (ORPHA:709, occasional)
- B4GAT1: Walker-Warburg syndrome (ORPHA:899, very frequent)
- B9D1 (B9 domain containing 1): Meckel syndrome (ORPHA:564, frequent)
- B9D2: Meckel syndrome (ORPHA:564, frequent)
- BBS1: Retinitis pigmentosa (ORPHA:791, very frequent)
- BBS2 (Bardet-Biedl syndrome 2): Retinitis pigmentosa (ORPHA:791, very frequent)
- BCAP31: severe motor and intellectual disabilities-sensorineural deafness-dystonia syndrome (OMIM:300475, 2/6); Severe motor and intellectual disabilities-sensorineural deafness-dystonia syndrome (ORPHA:369939, occasional)
- BCL11A (BCL11 transcription factor A): 2p15p16.1 microdeletion syndrome (ORPHA:261349, very frequent)
- BEST1: Retinitis pigmentosa (ORPHA:791, very frequent)
- BOLA3: multiple mitochondrial dysfunctions syndrome 2 (OMIM:614299, occasional)
- BORCS8: neurodegeneration, infantile-onset, with optic atrophy and brain abnormalities (OMIM:620987, 3/3)
- BRAF: Craniopharyngioma (ORPHA:54595, occasional); Cardiofaciocutaneous syndrome (ORPHA:1340, occasional)
- BRAT1: neonatal-onset encephalopathy with rigidity and seizures (OMIM:614498, occasional)
- BTD: biotinidase deficiency (OMIM:253260, 17/31); Biotinidase deficiency (ORPHA:79241, occasional)
- C19orf12 (chromosome 19 open reading frame 12): neurodegeneration with brain iron accumulation 4 (OMIM:614298, 20/23); hereditary spastic paraplegia 43 (OMIM:615043, 2/4)
- CA2: Osteopetrosis with renal tubular acidosis (ORPHA:2785, occasional)
- CA4: Retinitis pigmentosa (ORPHA:791, very frequent)
- CACNA1A: Non-specific early-onset epileptic encephalopathy (ORPHA:442835, very rare)
- CACNA1B (calcium voltage-gated channel subunit alpha1 B): Non-specific early-onset epileptic encephalopathy (ORPHA:442835, very rare)
- CACNA2D1: Non-specific early-onset epileptic encephalopathy (ORPHA:442835, very rare)
- CASK: X-linked intellectual disability, Najm type (ORPHA:163937, occasional)
- CASP2: intellectual developmental disorder, autosomal recessive 80, with variant lissencephaly (OMIM:620653, 1/3)
- CASR (calcium sensing receptor): Autosomal dominant hypocalcemia (ORPHA:428, occasional)
- CASZ1: 1p36 deletion syndrome (ORPHA:1606, occasional)
- CBS: Homocystinuria due to cystathionine beta-synthase deficiency (ORPHA:394, occasional)
- CC2D2A (coiled-coil and C2 domain containing 2A): Retinitis pigmentosa (ORPHA:791, very frequent); Meckel syndrome (ORPHA:564, frequent)
- CCDC22: 3C syndrome (ORPHA:7, occasional)
- CCDC88A: PEHO-like syndrome (OMIM:617507, 3/3)
- CCT3 (chaperonin containing TCP1 subunit 3): neurodevelopmental disorder with speech or visual impairment and brain hypomyelination (OMIM:621034, 1/3)
- CDC42: Takenouchi-Kosaki syndrome (OMIM:616737); Takenouchi-Kosaki syndrome (ORPHA:487796, occasional)
- CDHR1: Retinitis pigmentosa (ORPHA:791, very frequent)
- CDK19 (cyclin dependent kinase 19): Non-specific early-onset epileptic encephalopathy (ORPHA:442835, very rare)
- CELF2: Non-specific early-onset epileptic encephalopathy (ORPHA:442835, very rare)
- CEP290: Meckel syndrome (ORPHA:564, frequent)
- CERKL: Retinitis pigmentosa (ORPHA:791, very frequent)
- CFAP20: Retinitis pigmentosa (ORPHA:791, very frequent)
- CFAP410: axial spondylometaphyseal dysplasia (OMIM:602271, 7/7)
- CFAP418: Retinitis pigmentosa (ORPHA:791, very frequent)
- CHASERR: neurodevelopmental disorder with dysmorphic facies, absent speech and ambulation, and brain abnormalities (OMIM:621012, 3/3)
- CHD7: CHARGE syndrome (ORPHA:138, frequent)
- CHSY1: temtamy preaxial brachydactyly syndrome (OMIM:605282, occasional); Temtamy preaxial brachydactyly syndrome (ORPHA:363417, occasional)
- CISD2 (CDGSH iron sulfur domain 2): Wolfram syndrome 2 (OMIM:604928, 16/16); Wolfram syndrome (ORPHA:3463, very frequent)
- CKAP2L: Filippi syndrome (OMIM:272440); Filippi syndrome (ORPHA:3255, frequent)
- CLCN3: neurodevelopmental disorder with hypotonia and brain abnormalities (OMIM:619512, 1/9)
- CLCN7: autosomal recessive osteopetrosis 4 (OMIM:611490, 1/2); Albers-Schönberg osteopetrosis (ORPHA:53, frequent)
- CLN3: neuronal ceroid lipofuscinosis 3 (OMIM:204200)
- CLP1 (cleavage factor polyribonucleotide kinase subunit 1): Pontocerebellar hypoplasia type 10 (ORPHA:411493, very rare)
- CLRN1: Retinitis pigmentosa (ORPHA:791, very frequent)
- CLTC: Non-specific early-onset epileptic encephalopathy (ORPHA:442835, very rare)
- CNGA1: Retinitis pigmentosa (ORPHA:791, very frequent)
- CNGB1: Retinitis pigmentosa (ORPHA:791, very frequent)
- CNKSR2: Non-specific early-onset epileptic encephalopathy (ORPHA:442835, very rare)
- CNNM4: Jalili syndrome (ORPHA:1873, frequent)
- CNOT3: intellectual developmental disorder with speech delay, autism, and dysmorphic facies (OMIM:618672, 1/16)
- COA8: Non-progressive predominantly posterior cavitating leukoencephalopathy with peripheral neuropathy (ORPHA:436271, frequent)
- COG6: COG6-congenital disorder of glycosylation (OMIM:614576, 1/6)
- COL4A1: Walker-Warburg syndrome (ORPHA:899, very frequent)
- COMT: 22q11.2 deletion syndrome (ORPHA:567, occasional)
- COQ8B: Retinitis pigmentosa (ORPHA:791, very frequent)
- COX10: mitochondrial complex IV deficiency, nuclear type 1 (OMIM:220110, 2/2)
- COX15: mitochondrial complex IV deficiency, nuclear type 1 (OMIM:220110, 2/2)
- COX6B1 (cytochrome c oxidase subunit 6B1): mitochondrial complex IV deficiency, nuclear type 1 (OMIM:220110, 2/2)
- CPLX1 (complexin 1): Wolf-Hirschhorn syndrome (ORPHA:280, frequent)
- CPSF3: neurodevelopmental disorder with microcephaly, hypotonia, nystagmus, and seizures (OMIM:619876, 1/8)
- CRB1: Retinitis pigmentosa (ORPHA:791, very frequent)
- CRPPA (CDP-L-ribitol pyrophosphorylase A): Muscle-eye-brain disease (ORPHA:588, very frequent); Walker-Warburg syndrome (ORPHA:899, very frequent)
- CRX: Retinitis pigmentosa (ORPHA:791, very frequent)
- CSF1R (colony stimulating factor 1 receptor): brain abnormalities, neurodegeneration, and dysosteosclerosis (OMIM:618476, 1/4)
- CSPP1: Meckel syndrome (ORPHA:564, frequent); Joubert syndrome 21 (OMIM:615636, 1/19)
- CTBP1: Wolf-Hirschhorn syndrome (ORPHA:280, frequent)
- CTC1: cerebroretinal microangiopathy with calcifications and cysts 1 (OMIM:612199)
- CTNNB1: Craniopharyngioma (ORPHA:54595, occasional); severe intellectual disability-progressive spastic diplegia syndrome (OMIM:615075, very rare)
- CYFIP2: Non-specific early-onset epileptic encephalopathy (ORPHA:442835, very rare)
- CYP27A1: Cerebrotendinous xanthomatosis (ORPHA:909, occasional)
- CYP7B1: hereditary spastic paraplegia 5A (OMIM:270800)
- DAG1: Walker-Warburg syndrome (ORPHA:899, very frequent)
- DALRD3: Non-specific early-onset epileptic encephalopathy (ORPHA:442835, very rare)
- DARS2: Leukoencephalopathy with brain stem and spinal cord involvement-high lactate syndrome (ORPHA:137898, very rare)
- DDB2: Xeroderma pigmentosum (ORPHA:910, very frequent)
- DENND5A: developmental and epileptic encephalopathy, 49 (OMIM:617281, very rare)
- DEPDC5: Non-specific early-onset epileptic encephalopathy (ORPHA:442835, very rare)
- DGUOK: Adult-onset multiple mitochondrial DNA deletion syndrome due to DGUOK deficiency (ORPHA:329314, occasional)
- DHCR7: Smith-Lemli-Opitz syndrome (ORPHA:818, occasional)
- DHDDS: Non-specific early-onset epileptic encephalopathy (ORPHA:442835, very rare); Retinitis pigmentosa (ORPHA:791, very frequent)
- DHX38: Retinitis pigmentosa (ORPHA:791, very frequent)
- DIAPH1: Progressive microcephaly-seizures-cortical blindness-developmental delay syndrome (ORPHA:477814, occasional); progressive microcephaly-seizures-cortical blindness-developmental delay syndrome (OMIM:616632, 3/4)
- DKC1: dyskeratosis congenita, X-linked (OMIM:305000)
- DNA2: Rothmund-Thomson syndrome type 4 (OMIM:620819, 1/7)
- DNAJC19: Dilated cardiomyopathy with ataxia (ORPHA:66634, occasional); 3-methylglutaconic aciduria type 5 (OMIM:610198, 4/18)
- DNAJC30: Leber hereditary optic neuropathy (ORPHA:104, frequent)
- DNM1: Non-specific early-onset epileptic encephalopathy (ORPHA:442835, very rare); developmental and epileptic encephalopathy, 31B (OMIM:620352, 1/2)
- DNM1L: optic atrophy 5 (OMIM:610708, 4/4); DNM1L-related encephalopathy due to mitochondrial and peroxisomal fission defect (ORPHA:330050, frequent); Autosomal dominant optic atrophy, classic form (ORPHA:98673, very frequent)
- DNMT1: Autosomal dominant cerebellar ataxia-deafness-narcolepsy syndrome (ORPHA:314404, frequent); autosomal dominant cerebellar ataxia, deafness and narcolepsy (OMIM:604121, 4/4)
- DOCK6: Adams-Oliver syndrome 2 (OMIM:614219, 3/12)
- DPAGT1: DPAGT1-CDG (ORPHA:86309, occasional)
- DPM1: DPM1-CDG (ORPHA:79322, occasional); congenital disorder of glycosylation type 1E (OMIM:608799)
- DPM2: congenital muscular dystrophy with intellectual disability and severe epilepsy (OMIM:615042, frequent); Congenital muscular dystrophy with intellectual disability and severe epilepsy (ORPHA:329178, occasional)
- DPYD: dihydropyrimidine dehydrogenase deficiency (OMIM:274270, 1/22)
- DPYSL5: 3C syndrome (ORPHA:7, occasional)
- DYRK1A: DYRK1A-related intellectual disability syndrome (OMIM:614104, 1/1)
- EEF1A2: Non-specific early-onset epileptic encephalopathy (ORPHA:442835, very rare)
- EIF2B1: leukoencephalopathy with vanishing white matter 1 (OMIM:603896)
- EIF2B4: leukoencephalopathy with vanishing white matter 4 (OMIM:620314, 2/2)
- ELP1: Familial dysautonomia (ORPHA:1764, occasional)
- ELP4: aniridia 2 (OMIM:617141, 2/5)
- EMC1: Global developmental delay-visual anomalies-progressive cerebellar atrophy-truncal hypotonia syndrome (ORPHA:480898, occasional); cerebellar atrophy, visual impairment, and psychomotor retardation; (OMIM:616875)
- EPG5: neurodevelopmental disorder with parkinsonism or other movement abnormalities (OMIM:621506, 2/2); Vici syndrome (ORPHA:1493, frequent)
- EPRS1: leukodystrophy, hypomyelinating, 15 (OMIM:617951, 3/4)
- ERCC1: COFS syndrome (ORPHA:1466, occasional)
- ERCC2: Xeroderma pigmentosum (ORPHA:910, very frequent); COFS syndrome (ORPHA:1466, occasional); Xeroderma pigmentosum-Cockayne syndrome complex (ORPHA:220295, very frequent)
- ERCC3: xeroderma pigmentosum group B (OMIM:610651); Xeroderma pigmentosum (ORPHA:910, very frequent); Xeroderma pigmentosum-Cockayne syndrome complex (ORPHA:220295, very frequent)
- ERCC4: Cockayne syndrome type 1 (ORPHA:90321, frequent); XFE progeroid syndrome (OMIM:610965, 1/1); Xeroderma pigmentosum (ORPHA:910, very frequent); 1 more
- ERCC5: Xeroderma pigmentosum (ORPHA:910, very frequent); COFS syndrome (ORPHA:1466, occasional); Xeroderma pigmentosum-Cockayne syndrome complex (ORPHA:220295, very frequent)
- ERCC6: Cockayne syndrome type 1 (ORPHA:90321, frequent); De Sanctis-Cacchione syndrome (OMIM:278800, 1/2); Cockayne syndrome type 2 (OMIM:133540); 1 more
- ERCC8: Cockayne syndrome type 1 (ORPHA:90321, frequent); Cockayne syndrome type 1 (OMIM:216400)
- EXOSC3: Pontocerebellar hypoplasia type 1 (ORPHA:2254, frequent)
- EXOSC5: cerebellar ataxia, brain abnormalities, and cardiac conduction defects (OMIM:619576, 1/2)
- EXOSC8: Pontocerebellar hypoplasia type 1 (ORPHA:2254, frequent)
- EXOSC9: Pontocerebellar hypoplasia type 1 (ORPHA:2254, frequent)
- EYS: Retinitis pigmentosa (ORPHA:791, very frequent)
- FA2H: Autosomal recessive spastic paraplegia type 35 (ORPHA:171629, very rare); Fatty acid hydroxylase-associated neurodegeneration (ORPHA:329308, frequent); hereditary spastic paraplegia 35 (OMIM:612319)
- FAM161A (FAM161 centrosomal protein A): Retinitis pigmentosa (ORPHA:791, very frequent)
- FASTKD2: mitochondrial complex IV deficiency, nuclear type 1 (OMIM:220110, 2/2)
- FBXL4: mitochondrial DNA depletion syndrome 13 (OMIM:615471, 8/52)
- FBXO28 (F-box protein 28): Non-specific early-onset epileptic encephalopathy (ORPHA:442835, very rare)
- FCSK: congenital disorder of glycosylation with defective fucosylation 2 (OMIM:618324, 1/2)
- FDX2 (ferredoxin 2): mitochondrial myopathy, episodic, with optic atrophy and reversible leukoencephalopathy (OMIM:251900, very rare)
- FDXR: Optic atrophy-ataxia-peripheral neuropathy-global developmental delay syndrome (ORPHA:543470, very frequent); multiple mitochondrial dysfunctions syndrome 9B (OMIM:620887, 19/23); auditory neuropathy-optic atrophy syndrome (OMIM:617717, 8/8)
- FGF12: Non-specific early-onset epileptic encephalopathy (ORPHA:442835, very rare)
- FGFR2: Beare-Stevenson cutis gyrata syndrome (OMIM:123790, 1/1); Saethre-Chotzen syndrome (ORPHA:794, occasional); Crouzon syndrome (OMIM:123500); 3 more
- FGFR3: Saethre-Chotzen syndrome (ORPHA:794, occasional); Crouzon syndrome-acanthosis nigricans syndrome (ORPHA:93262, occasional)
- FH: fumaric aciduria (OMIM:606812); Fumaric aciduria (ORPHA:24, occasional)
- FKRP: Muscle-eye-brain disease (ORPHA:588, very frequent); muscular dystrophy-dystroglycanopathy (congenital with brain and eye anomalies), type A1 (OMIM:236670, 1/2); Walker-Warburg syndrome (ORPHA:899, very frequent); 1 more
- FKTN: Congenital muscular dystrophy, Fukuyama type (ORPHA:272, occasional); Muscle-eye-brain disease (ORPHA:588, very frequent); muscular dystrophy-dystroglycanopathy (congenital with brain and eye anomalies), type A1 (OMIM:236670, 1/2); 2 more
- FLRT1: Spastic paraplegia-optic atrophy-neuropathy syndrome (ORPHA:320406, very frequent)
- FLVCR1: posterior column ataxia-retinitis pigmentosa syndrome (OMIM:609033); neurodevelopmental disorder with microcephaly, absent speech, and hypotonia (OMIM:621060, 10/25)
- FOXG1: Non-specific early-onset epileptic encephalopathy (ORPHA:442835, very rare)
- FOXRED1: mitochondrial complex I deficiency, nuclear type 19 (OMIM:618241, very rare)
- FRMPD4: intellectual developmental disorder, X-linked 104 (OMIM:300983, 1/9)
- FSCN2: retinitis pigmentosa 30 (OMIM:607921); Retinitis pigmentosa (ORPHA:791, very frequent)
- FSD1L: Retinitis pigmentosa (ORPHA:791, very frequent)
- FXN: Friedreich ataxia 1 (OMIM:229300); Friedreich ataxia (ORPHA:95, frequent)
- FZR1: Non-specific early-onset epileptic encephalopathy (ORPHA:442835, very rare)
- GABBR2: Non-specific early-onset epileptic encephalopathy (ORPHA:442835, very rare)
- GABRA1: developmental and epileptic encephalopathy, 19 (OMIM:615744, 1/1)
- GABRA2: Non-specific early-onset epileptic encephalopathy (ORPHA:442835, very rare)
- GABRA5: Non-specific early-onset epileptic encephalopathy (ORPHA:442835, very rare)
- GABRB2: Non-specific early-onset epileptic encephalopathy (ORPHA:442835, very rare)
- GABRD: 1p36 deletion syndrome (ORPHA:1606, occasional)
- GABRG2: Non-specific early-onset epileptic encephalopathy (ORPHA:442835, very rare)
- GALC: Infantile Krabbe disease (ORPHA:206436, occasional); Krabbe disease (OMIM:245200)
- GEMIN4: neurodevelopmental disorder with microcephaly, cataracts, and renal abnormalities (OMIM:617913, 1/3)
- GJA1 (gap junction protein alpha 1): Oculodentodigital dysplasia (ORPHA:2710, frequent); craniometaphyseal dysplasia, autosomal recessive (OMIM:218400)
- GJC2: leukodystrophy, hypomyelinating, 2 (OMIM:608804)
- GLA: Fabry disease (ORPHA:324, frequent)
- GLB1: GM1 gangliosidosis type 2 (OMIM:230600)
- GLRX5: Childhood-onset spasticity with hyperglycinemia (ORPHA:401866, frequent); spasticity-ataxia-gait anomalies syndrome (OMIM:616859)
- GMPPA: Triple A syndrome (ORPHA:869, occasional)
- GMPPB: Muscle-eye-brain disease (ORPHA:588, very frequent); Congenital muscular dystrophy with cerebellar involvement (ORPHA:370959, occasional)
- GNA11: Autosomal dominant hypocalcemia (ORPHA:428, occasional)
- GNAQ: Sturge-Weber syndrome (ORPHA:3205, frequent)
- GP1BB: 22q11.2 deletion syndrome (ORPHA:567, occasional)
- GPAA1: Neurodevelopmental delay-seizures-ophthalmic anomalies-osteopenia-cerebellar atrophy syndrome (ORPHA:529665, very rare); glycosylphosphatidylinositol biosynthesis defect 15 (OMIM:617810, 1/10)
- GRIN2D (glutamate ionotropic receptor NMDA type subunit 2D): Non-specific early-onset epileptic encephalopathy (ORPHA:442835, very rare)
- GRN: neuronal ceroid lipofuscinosis 11 (OMIM:614706, 1/1)
- GTPBP2: Jaberi-Elahi syndrome (OMIM:617988, 2/2)
- GUCA1B: Retinitis pigmentosa (ORPHA:791, very frequent)
- HCN1: Non-specific early-onset epileptic encephalopathy (ORPHA:442835, very rare)
- HGSNAT: Retinitis pigmentosa (ORPHA:791, very frequent)
- HIKESHI: leukodystrophy, hypomyelinating, 13 (OMIM:616881, 2/6)
- HIRA: 22q11.2 deletion syndrome (ORPHA:567, occasional)
- HK1: neurodevelopmental disorder with visual defects and brain anomalies (OMIM:618547, 4/7)
- HKDC1: Retinitis pigmentosa (ORPHA:791, very frequent)
- HLA-B: Giant cell arteritis (ORPHA:397, occasional)
